Organism: Mus musculus
Source: miEAA, miRBase Seed family mature

microRNAs (1):
mmu-miR-483-5p

microRNA set: AGACGGG
